# GLIS3 (GLIS family zinc finger 3) (part 1 of 4)

Organism: Homo sapiens
Source: UniBind robust binding sites
Method: ChIP-seq peaks with a well-placed motif match, within 1000 bases of a transcription start site; from most of the collection's experiments

Genes with a site, most supported first (10734):
FAM41C, ENSG00000283040, ENSG00000272438, AL645608.2, SAMD11, KLHL17, PLEKHN1, ISG15, HES4, AL645608.5, C1orf159, LINC01342, TTLL10, TTLL10-AS1, TNFRSF18, TNFRSF4, UBE2J2, ENSG00000230415, MIR6726, ACAP3, MIR6727, TAS1R3, AURKAIP1, ANKRD65, TMEM278,
VWA1, LINC01770, TMEM240, FNDC10, ENSG00000286989, ENSG00000215790, ENSG00000290854, NADK, TMEM52, CFAP74, GABRD, PRKCZ, AL590822.1, SKI, MORN1, RER1, PEX10, PLCH2, AL139246.1, AL139246.5, ENSG00000238164, ENSG00000225931, PRXL2B, ENSG00000289610, ACTRT2,
PRDM16-DT, PRDM16, MIR4251, AL008733.1, ENSG00000279839, ENSG00000287828, MEGF6, MIR551A, WRAP73, TP73, LRRC47, C1orf174, LINC01134, KCNAB2, CHD5, RPL22, RNF207, ENSG00000226944, HES3, GPR153, ACOT7, HES2, MIR4252, ESPN, AL031848.1,
TNFRSF25, PLEKHG5, KLHL21, CAMTA1, ENSG00000237436, AL359881.3, VAMP3, PER3, PARK7, ERRFI1, ENSG00000238290, ENSG00000227634, RERE, ENO1, ENO1-AS1, RNU6-304P, GPR157, ENSG00000289914, MIR34AHG, LNCTAM34A, SPSB1, LINC02606, SLC25A33, PIK3CD, RBP7,
PGAM1P11, KIF1B, PGD, CENPS, CENPS-CORT, AL139424.1, DFFA, PEX14, RN7SL614P, AL139423.2, CASZ1, ENSG00000215785, UBIAD1, DISP3, FBXO2, FBXO44, MAD2L2, DRAXIN, AGTRAP, C1orf167, CLCN6, MTHFR, NPPB, MIIP, MIR4632,
VPS13D, PDPN, PRDM2, KAZN, TMEM51-AS2, FHAD1, EFHD2, LOC124903852, DNAJC16, DDI2, PLEKHM2, SLC25A34, ENSG00000237938, FBLIM1, TBC1D3P6, HSPB7, CLCNKB, FAM131C, ARHGEF19, ENSG00000237276, SZRD1, CROCCP3, RNU1-1, AL137802.2, ENSG00000268869,
RNU1-2, MFAP2, PADI2, LINC02783, AL590644.1, RCC2, ARHGEF10L, ACTL8, AL357509.1, ENSG00000280222, ENSG00000230035, ALDH4A1, IFFO2, UBR4, EMC1-AS1, CAPZB, MICOS10, ENSG00000158747, MICOS10-DT, ENSG00000270136, HTR6, TMCO4, RNF186-AS1, OTUD3, UBXN10,
PLA2G2C, VWA5B1, LOC124903871, CAMK2N1, ENSG00000289402, MUL1, FAM43B, KIF17, EIF4G3, AL031005.2, ECE1, ALPL, LINC02596, RAP1GAP, LDLRAD2, WNT4, ENSG00000285873, ZBTB40, EPHB2, HTR1D, HNRNPR, ZNF436, ZNF436-AS1, Y_RNA, TCEA3,
ASAP3, E2F2, MDS2, SRSF10, IFNLR1, GRHL3, ENSG00000232298, STPG1, NCMAP, ENSG00000264443, RPL26P8, AL445648.1, CLIC4, MIR6731, RUNX3, ENSG00000229162, ENSG00000284657, RSRP1, AL031432.3, RHCE, MACO1, MAN1C1, PAQR7, STMN1, MIR3917,
PAFAH2, SLC30A2, AL391650.2, TRIM63, PDIK1L, FAM110D, ZNF593, C1orf232, CNKSR1, CATSPER4, ZPLD2P, SH3BGRL3, CRYBG2, LIN28A, HMGN2, ENSG00000289452, ARID1A, ENSG00000290006, GPN2, KDF1, TRNP1, WDTC1, ENSG00000224311, SYTL1, FCN3,
CD164L2, GPR3, WASF2, LOC105376892, FAM76A, AL020997.5, SESN2, PHACTR4, TRNAU1AP, SNHG12, GMEB1, YTHDF2, EPB41, TMEM200B, MECR, AL645944.2, MATN1-AS1, LOC400748, SDC3, SERINC2, TINAGL1, ENSG00000229167, HCRTR1, ENSG00000235790, COL16A1,
SPOCD1, PTP4A2, LOC128031832, TMEM39B, AL445248.1, CCDC28B, EIF3I, TMEM234, ENSG00000290045, HDAC1, MARCKSL1, TSSK3, FAM229A, ENSG00000254553, ZBTB8B, RBBP4, TSLIG1, SYNC, NHSL3, S100PBP, YARS1, FNDC5, TMEM54, AL031602.2, RNF19B,
ENSG00000278966, AZIN2, TRIM62, ZNF362, GJB3, DLGAP3, TMEM35B, ENSG00000284773, SFPQ, ZMYM4, NCDN, KIAA0319L, TFAP2E-AS1, AGO4, AGO1, AGO3, AL139286.2, TEKT2, LOC100128093, ADPRS, COL8A2, TRAPPC3, MAP7D1, THRAP3, EVA1B,
MRPS15, ZC3H12A, LITATS1, MIR6732, MEAF6, RSPO1, YRDC, C1orf122, INPP5B, SF3A3, FHL3, POU3F1, MIR3659HG, AL354702.2, RRAGC, RRAGC-DT, MYCBP, ENSG00000273637, AKIRIN1, NDUFS5, MACF1, AL035404.2, HEYL, BMP8B, LOC101929536,
MYCL, ENSG00000228477, COL9A2, ZFP69B, ZFP69B-DT, ZFP69, NFYC, ENSG00000272145, KCNQ4, RN7SL326P, CITED4, SCMH1, SCMH1-DT, AC093151.8, ENSG00000204060, HIVEP3, ENSG00000287587, FOXJ3, CLDN19, P3H1, C1orf50, ENSG00000283580, ERMAP, SVBP, ENSG00000288955,
ATP6V0CP4, SLC2A1, SLC2A1-DT, CFAP144, EBNA1BP2, CFAP57, HYI, HYI-AS1, ST3GAL3, ENSG00000236200, ARTN, IPO13, ENSG00000288573, B4GALT2, CCDC24, SLC6A9, ERI3, RNU5D-1, KIF2C, PLK3, PTCH2, ENSG00000226499, LINC01144, TOE1, MUTYH,
PRDX1, GPBP1L1, MAST2, PIK3R3, RAD54L, LINC01398, TMEM275, MOB3C, EFCAB14, ENSG00000290081, PDZK1IP1, AL135960.1, TAL1, CMPK1, FOXD2, LINC01738, AL691459.1, BEND5, ELAVL4, CDKN2C, ENSG00000290102, RNF11, TTC39A, TTC39A-AS1, EPS15,
EPS15-AS1, OSBPL9, NRDC, RAB3B, BTF3L4, ZFYVE9, RN7SL788P, CC2D1B, AL513218.2, ENSG00000224680, ZYG11A, ECHDC2, SCP2, ENSG00000264834, PODN, ENSG00000227644, LRP8, ENSG00000225675, ENSG00000226938, AL357673.2, SSBP3, ACOT11, TTC22, TMEM61, LOC105378736,
USP24, PLPP3, PRKAA2, C8B, JUN, LOC101926907, ENSG00000290013, LINC02777, ENSG00000237352, AL592431.1, NFIA, TM2D1, PATJ, ENSG00000271200, L1TD1, KANK4, DOCK7, DOCK7-DT, LINC00466, FOXD3, FOXD3-AS1, PGM1, ENSG00000228056, CACHD1, RAVER2,
JAK1, AK4, DNAJC6, ENSG00000290094, LEPR, DYNLT5, SLC35D1, SERBP1, GADD45A, GNG12, GNG12-AS1, ZRANB2-DT, CRYZ, TYW3, ACADM, ENSG00000230863, AK5, ZZZ3, USP33, NEXN, PTGFR, ENSG00000288822, RN7SKP247, TTLL7, PRKACB,
ENSG00000271576, SAMD13, SPATA1, GNG5, SSX2IP, LPAR3, MCOLN2, MCOLN3, DNAI3, SYDE2, C1orf52, AC092807.3, CCN1, COL24A1, SH3GLB1, CLCA4-AS1, HS2ST1, SELENOF, LINC01140, LMO4, LOC105378842, ENSG00000289582, LRRC8B, AL596214.1, LRRC8C,
LRRC8C-DT, ENSG00000271949, LRRC8D, ENSG00000272931, ZNF326, BARHL2, AC092805.1, LINC02609, LINC02788, ENSG00000225446, ZNF644, HFM1, CDC7, TGFBR3, EPHX4, ENSG00000289483, GFI1, DIPK1A, ENSG00000289544, MTF2, FNBP1L, BCAR3, F3, ENSG00000288736, CNN3,
ENSG00000235501, RWDD3, RWDD3-DT, PTBP2, SNX7, ENSG00000280040, PLPPR5, PLPPR5-AS1, SLC35A3, AC118553.1, ENSG00000283761, CDC14A, EXTL2, SLC30A7, S1PR1, ENSG00000225938, OLFM3, COL11A1, PRMT6, NTNG1, GPSM2, CLCC1, AL356488.2, SCARNA2, CELSR2,
MYBPHL, SYPL2, ATXN7L2, AMPD2, GNAT2, ENSG00000228703, GSTM4, GSTM2, GSTM1, EPS8L3, CSF1, STRIP1, LOC105378895, ALX3, KCNC4, RBM15, RBM15-AS1, CYMP, CYMP-AS1, KCNA2, KCNA3, INKA2, INKA2-AS1, KCND3-AS1, KCND3,
LINC01750, WNT2B, MOV10, RHOC, ENSG00000271810, PPM1J, ENSG00000261595, TAFA3, ENSG00000224167, ENSG00000226419, MAGI3, DCLRE1B, AP4B1, HIPK1, HIPK1-AS1, OLFML3, ENSG00000270780, AL591742.2, SYT6, ENSG00000236480, SYCP1, TSPAN2, NGF, ENSG00000274468, VANGL1,
LINC01779, ATP1A1, ATP1A1-AS1, CD58, IGSF3, TTF2, CD101-AS1, TENT5C, TENT5C-DT, TBX15, RNU1-75P, ENSG00000223804, ENSG00000290569, ENSG00000226067, ENSG00000281741, AC244453.2, LINC02798, ENSG00000270872, RNVU1-15, RNVU1-2A, ENSG00000277199, LINC01145, ENSG00000281571, RNVU1-31, LIX1L,
HJV, LOC124904613, ENSG00000291242, PRKAB2, ENSG00000180867, AC242426.2, ENSG00000274265, ENSG00000289614, AC242842.1, ENSG00000284964, LINC00869, ENSG00000290790, LOC124904411, BOLA1, PLEKHO1, CA14, AC242988.1, APH1A, C1orf54, TARS2, ECM1, FALEC, ADAMTSL4, ENSG00000203804, ENSG00000289457,
RN7SL600P, MCL1, LOC107985203, ENSA, LOC112268239, CTSK, ARNT, CERS2, ANXA9, C1orf56, GABPB2, CDC42SE1, AL592424.1, SEMA6C, ENSG00000289288, LYSMD1, ENSG00000163156, VPS72, PSMD4, ZNF687, ZNF687-AS1, POGZ, SNX27, CELF3, RORC,
C2CD4D, THEM4, S100A10, AL450992.1, ENSG00000238279, S100A6, S100A5, S100A4, S100A2, S100A16, S100A14, S100A1, S100A13, ILF2, NPR1, INTS3, ENSG00000231827, DENND4B, ENSG00000289935, TPM3, UBAP2L, LTAP1, ATP8B2, IL6R, IL6R-AS1,
UBE2Q1, CHRNB2, LOC107985206, ADAR, PYGO2, SHC1, EFNA4, EFNA4-EFNA3, TRIM46, MTX1, GBA1, RUSC1, RUSC1-AS1, POU5F1P4, ASH1L, MSTO1, ASH1L-AS1, RIT1, LAMTOR2, UBQLN4, RAB25, LMNA, TMEM79, SMG5, AL139130.1,
MIR9-1, MIR9-1HG, MEF2D, ENSG00000289593, TTC24, BCAN, BCAN-AS2, AL590666.4, CRABP2, HDGF, INSRR, ARHGEF11, ETV3, KIRREL1, ENSG00000226520, CADM3, OR10J1, SNHG28, LOC124904434, AL590560.2, TAGLN2, IGSF9, PIGM, AL121987.1, KCNJ10,
IGSF8, ATP1A2, VANGL2, ENSG00000228917, NECTIN4, KLHDC9, DEDD, B4GALT3, PCP4L1, MPZ, SDHC, AL592295.4, AL592295.5, HSPA6, CCDC190, PBX1, LMX1A, LRRC52, MGST3, ALDH9A1, ENSG00000215838, FAM78B, TADA1, MAEL, ILDR2,
POU2F1, CD247, AL359962.3, AL359962.1, MPZL1, MPC2, DCAF6, SFT2D2, ATP1B1, NTMT2, ENSG00000231424, VAMP4, DNM3, SUCO, PRDX6, PRDX6-AS1, DARS2, CENPL, ZBTB37, GAS5, RABGAP1L, RABGAP1L-DT, MRPS14, KIAA0040, CRYZL2P,
RASAL2, RASAL2-AS1, C1orf220, FAM20B, ABL2, FAM163A, QSOX1, LHX4, ENSG00000230124, ENSG00000225857, KIAA1614, STX6, IER5, ENSG00000289589, CACNA1E, ENSG00000228918, GLUL, LAMC1, LAMC2, NMNAT2, SMG7, SMG7-AS1, RGL1, ARPC5, C1orf21,
C1orf21-DT, ENSG00000285847, ENSG00000286378, RNF2, IVNS1ABP, ENSG00000273004, HMCN1, BRINP3-DT, RO60, UCHL5, CDC73, ZBTB41, ENSG00000290127, DENND1B, C1orf53, LHX9, ENSG00000213045, ZNF281, DDX59, DDX59-AS1, MROH3P, KIF21B, AL358473.1, TMEM9, TNNT2,
ENSG00000286600, LAD1, AC119427.1, PHLDA3, NAV1, MIR5191, ENSG00000235121, SHISA4, ELF3, ARL8A, PTPN7, LGR6, PPP1R12B, LOC100420423, SYT2, ENSG00000228288, AC098934.4, ACTG1P25, ENSG00000291234, KLHL12, ADIPOR1, PPFIA4, ENSG00000224671, MYBPH, LINC01353,
ENSG00000288925, BTG2, BTG2-DT, ATP2B4, ZC3H11A, ZBED6, SNRPE, SOX13, AL592146.1, ETNK2, ERLNC1, REN, PLEKHA6, PPP1R15B, ENSG00000288934, PIK3C2B, MDM4, ENSG00000236779, LRRN2, RNA5SP75, TMCC2, ENSG00000235363, MIR135B, LEMD1, LEMD1-DT,
BLACAT1, CDK18, SLC60A1, ELK4, SLC45A3, NUCKS1, SLC41A1, ENSG00000286619, SLC26A9, AVPR1B, AVPR1B-DT, RUMY1, SRGAP2, IKBKE, DYRK3, DYRK3-AS1, CD55, CR2, ENSG00000284237, G0S2, SYT14, ENSG00000203706, KCNH1, ENSG00000234233, RCOR3,
SNX25P1, RD3, AC105275.1, SLC30A1, PPP2R5A, LINC02608, AC092803.1, AC092803.4, ATF3, ENSG00000237980, BATF3, FLVCR1, FLVCR1-DT, SMYD2, PTPN14, SLC30A10, IARS2, MARK1, MTARC1, ENSG00000286231, HLX, ENSG00000289142, DUSP10, MIA3, DISP1,
SUSD4, TP53BP2, ENSG00000288999, DEGS1, WDR26, ENSG00000234476, AC092811.1, ENSG00000289962, ENAH, ENSG00000289602, EPHX1, AL591895.1, TMEM63A, LEFTY1, PYCR2, ENSG00000255835, LEFTY2, LINC01703, ACBD3, MIXL1, PARP1, STUM, ITPKB, LOC124904530, PSEN2,
ENSG00000288674, COQ8A, CDC42BPA, ENSG00000278180, ZNF678, JMJD4, SNAP47, LOC105373289, MIR5008, C1orf35, MRPL55, GJC2, IBA57, OBSCN, LOC124904535, LOC101927401, TRIM11, AL139288.1, RNF187, ENSG00000279306, RNA5S6, RNA5SP18, RHOU, CCSAP, ENSG00000288862,
ENSG00000290037, ACTA1, URB2, TAF5L, PGBD5, LOC124904544, COG2, TTC13, ARV1, FAM89A, TRIM67, SPRTN, EXOC8, ENSG00000287450, DISC1, AL353052.2, SIPA1L2, PCNX2, ENSG00000251508, MAP3K21, SLC35F3, LOC124904553, AL160408.2, ARID4B, GGPS1,
TBCE, B3GALNT2, GNG4, GPR137B, ERO1B, RYR2, CHRM3, RPS7P5, RGS7, LOC124904601, AL359764.2, FH, OPN3, CHML, AL133390.1, ENSG00000213026, MAP1LC3C, ENSG00000277099, PLD5, LOC100420879, CICP21, CEP170, AKT3, ZBTB18, ENSG00000225401,
ADSS2, DESI2, AL451007.2, C1orf202, COX20, BX323046.2, HNRNPU, BX323046.1, DRC8, ENSG00000272195, KIF26B-AS1, ENSG00000238224, AHCTF1, ZNF670-ZNF695, ZNF670, ENSG00000228982, LINC02897, ZNF496, TRIM58, ZNF672, ZNF692, ZNF692-DT, PGBD2, TUBB8, ZMYND11,
RN7SL754P, DIP2C-AS1, DIP2C, GTPBP4, AL359878.1, WDR37, IDI1, AL392083.2, AL392083.1, ADARB2, PFKP, KLF6, ENSG00000288755, AC022535.1, NET1, ENSG00000288922, CALML5, LOC105376380, TASOR2, FBH1, ANKRD16, PFKFB3, PFKFB3-AS1, PRKCQ, PRKCQ-AS1,
GATA3-AS1, AL390294.1, CELF2, USP6NL, USP6NL-AS1, ECHDC3, PROSER2, ENSG00000289920, UPF2, SEC61A2, CAMK1D, CCDC3, OPTN, ENSG00000289266, UCMA, PHYH, SEPHS1, ENSG00000289585, BEND7, ENSG00000227175, FAM107B, CDNF, HSPA14, MSANTD7, ACBD7,
NMT2, ITGA8, C1QL3, AL353576.1, TRDMT1, HACD1, CACNB2, PLXDC2, LOC124902388, NEBL, ENSG00000231920, MIR1915HG, MIR1915, SKIDA1, AL358780.1, ENSG00000279631, BMI1, AL158211.3, SPAG6, PIP4K2A, ARMC3, MSRB2, ENSG00000286924, PTF1A, C10orf67,
C10orf67-AS1, KIAA1217, PRTFDC1, AL512598.1, ENSG00000285859, GAD2, ABI1, ACBD5, AL160291.1, LRRC37A6P, ENSG00000290843, ODAD2, WAC, ENSG00000254635, BAMBI, SVIL, ENSG00000289386, JCAD, MAP3K8, ENSG00000289874, AL359532.1, ZNF438, AL359546.1, LOC124906892, ENSG00000237797,
ENSG00000289412, ARHGAP12, EPC1, ENSG00000233825, ITGB1, ITGB1-DT, NRP1, PARD3, CUL2, CREM, AL392046.1, FZD8, ZNF25, ZNF25-DT, ZNF33A, ZNF33B, LOC105378268, RASGEF1A, FXYD4, HNRNPF, ENSG00000230555, ZNF239, ENSG00000228426, CXCL12, ZNF22-AS1,
ZNF22, ALOX5, MARCHF8, NCOA4, GPRIN2, GDF10, ZNF488, AL591684.1, ENSG00000279822, ARHGAP22, AC068898.1, VSTM4, C10orf71, DRGX, AL138760.1, CHAT, C10orf53, OGDHL, SGMS1, ENSG00000226200, ENSG00000289527, DKK1, PRKG1-AS1, MIR548F1, IPMK,
UBE2D1, TFAM, BICC1, FAM13C, SLC16A9, CCDC6, ANK3, CDK1, RHOBTB1, LOC107984236, LINC00845, CABCOCO1, ADO, EGR2, NRBF2, JMJD1C, JMJD1C-AS1, AC022387.2, SIRT1, ATOH7, RUFY2, TET1, STOX1, DDX50, TACR2,
TSPAN15, NEUROG3, LOC101929021, FAM241B, COL13A1, PALD1, SGPL1, ENSG00000289738, PCBD1, UNC5B, UNC5B-AS1, CDH23, VSIR, PSAP, CHST3, SPOCK2, DDIT4, DDIT4-AS1, ECD, FAM149B1, ANXA7, PPP3CB, PPP3CB-AS1, ZSWIM8, CAMK2G,
PLAU, VCL, ADK, AP3M1, KAT6B, DUSP13B, VDAC2, COMTD1, LRMDA, AC010997.2, KCNMA1, DLG5, ENSG00000233871, LOC124902568, AC012560.1, ZMIZ1-AS1, PPIF, AL133481.1, ZCCHC24, AL512662.2, ENSG00000235924, PLAC9, ANXA11, LINC00857, DYDC2,
DYDC1, PRXL2A, TSPAN14, CDHR1, MIR346, GRID1, AL844892.2, LDB3, SNCG, ENSG00000272734, SHLD2, GLUD1, AL157893.2, MINPP1, ENSG00000286445, AL138767.1, PAPSS2, ATAD1, CFL1P1, PTEN, CH25H, PANK1, PANK1-AS1, HTR7, PCGF5,
FGFBP3, FGFBP3-AS1, ENSG00000232709, IDE, KIF11, HHEX, CYP26A1, SLC35G1, PLCE1, NOC3L, TBC1D12, ENSG00000234026, PDLIM1, CCNJ, TLL2, LCOR, SLIT1, LOC112268065, Metazoa_SRP, FRAT1, FRAT2, ENSG00000225850, MMS19, UBTD1, ANKRD2,
HOGA1, ENSG00000249967, MORN4, SFRP5, PYROXD2, HPS1, HPS1-AS1, ENSG00000289758, CNNM1, SLC25A28, ENSG00000260475, CHUK, ENSG00000227492, SCD, ENSG00000231188, PAX2, SEMA4G, LZTS2, SFXN3, KAZALD1, KAZALD1-DT, ENSG00000288844, TLX1, TLX1NB, LBX1,
LBX1-AS1, FGF8, OGA, KCNIP2-AS1, KCNIP2, HPS6, LDB1, PPRC1, NOLC1, NFKB2, PSD, C10orf95, C10orf95-AS1, SLC68A1, SUFU, TRIM8, ARL3, SFXN2, ENSG00000166272, CNNM2, LOC107984265, CALHM2, ENSG00000234699, NEURL1, SH3PXD2A,
SLK, ENSG00000289744, LOC102724351, GSTO1, ITPRIP, SORCS1, ADD3, ADD3-AS1, MXI1, LOC105378482, DUSP5, SMC3, PDCD4, ENSG00000203497, SHOC2, BBIP1, ADRA2A, ZDHHC6, VTI1A, TCF7L2, ENSG00000233547, CASP7, MIR4483, NHLRC2, DCLRE1A,
ADRB1, VWA2, AFAP1L2, ATRNL1, GFRA1, SPMIP5, HSPA12A-AS1, HSPA12A, SHTN1, AC023283.1, PDZD8, RAB11FIP2, CASC2, PRLHR, NANOS1, LINC03036, INPP5F, MCMBP, PLPP4, WDR11, WDR11-DT, ATE1, ENSG00000226864, TACC2, PLEKHA1,
HTRA1, ENSG00000285955, IKZF5, ACADSB, HMX3, HMX2, AL357127.1, GPR26, CPXM2, OAT, EEF1AKMT2, ENSG00000258539, ABRAXAS2, AL731577.2, ENSG00000289280, CTBP2, AL157888.1, FANK1, DOCK1, INSYN2A, FOXI2, ENSG00000279725, PTPRE, EBF3, ENSG00000230098,
TCERG1L, FP565171.1, PPP2R2D, BNIP3, JAKMIP3, LRRC27, STK32C, PWWP2B, LINC02870, ENSG00000226900, ENSG00000229081, NKX6-2, CFAP46, ENSG00000256925, KNDC1, VENTX, MIR202HG, MIR202, TUBGCP2, ZNF511, ZNF511-PRAP1, CALY, PRAP1, AL360181.1, FUOM,
ECHS1, MTG1, NLRP6, IFITM5, AC136475.2, ENSG00000251661, AC136475.9, B4GALNT4, PKP3, SIGIRR, PTDSS2, RNH1, LOC124906938, HRAS, LMNTD2-AS1, MIR210, MIR210HG, PHRF1, SCT, CDHR5, DEAF1, EPS8L2, AP006621.4, TALDO1, GATD1,
SLC25A22, PANO1, PIDD1, RPLP2, PNPLA2, CD151, AP006621.1, TSPAN4, AP006623.1, CHID1, MUC6, LINC02688, ENSG00000198788, MUC5AC, MUC5B, TOLLIP, TOLLIP-DT, ENSG00000287935, ENSG00000285985, BRSK2, MOB2, DUSP8, KRTAP5-1, KRTAP5-3, KRTAP5-4,
KRTAP5-5, FAM99B, TNNI2, LSP1, MIR483, IGF2, IGF2-AS, AC132217.2, INS-IGF2, INS, CD81, CD81-AS1, AC124057.1, TRPM5, KCNQ1, KCNQ1OT1, COX6CP18, KCNQ1-AS1, ENSG00000274740, CDKN1C, SLC67A1, SLC67A1-AS, NAP1L4, ENSG00000236710, OSBPL5,
AC108448.1, MRGPRG, MRGPRG-AS1, MRGPRE, FAM86GP, LOC101927708, ENSG00000284639, ART5, PGAP2, STIM1, STIM1-AS1, AC090587.2, TRIM21, ENSG00000291144, TRIM6, TRIM6-TRIM34, CAVIN3, SMPD1, APBB1, TRIM3, DCHS1, SYT9, PPFIBP2, SYT9-AS1, LOC283299,
TUB, DENND2B, AKIP1, SCUBE2, MIR5691, DENND5A, ZNF143, ZNF143-AS1, WEE1, ENSG00000289518, AC011092.3, ADM, ENSG00000254554, AMPD3, IRAG1, EIF4G2, LOC101928053, ENSG00000270897, GALNT18, USP47, MICAL2, RASSF10, ENSG00000254670, FAR1, ENSG00000254791,
ENSG00000255075, RRAS2, CYP2R1, INSC, LINC02751, AC009869.1, PLEKHA7, ENSG00000290957, RPS13, KCNJ11, OTOG, LINC02729, MYOD1, KCNC1, SERGEF, HPS5, GTF2H1, SPTY2D1, TMEM86A, IGSF22, PTPN5, ZDHHC13, NAV2, ENSG00000270607, DBX1,
PRMT3, ENSG00000171714, GAS2, SVIP, AC006299.1, LGR4, LGR4-AS1, BDNF, MPPED2, PAX6, ENSG00000281880, RCN1, ENSG00000276530, PRRG4, QSER1, CSTF3, CSTF3-DT, HIPK3, KIAA1549L, C11orf91, CD59, PDHX, APIP, ENSG00000255443, SLC1A2,
SLC1A2-AS2, PAMR1, FJX1, RAG1, TRAF6, ENSG00000280331, TTC17, AC087276.2, C11orf96, ACCS, AC010768.4, RPL34P22, TSPAN18, TP53I11, PRDM11, SYT13, ENSG00000254427, CHST1, SLC35C1, MAPK8IP1, FREY1, LARGE2, PHF21A, ENSG00000254871, ENSG00000255007,
CREB3L1, DGKZ, MDK, CHRM4, ARFGAP2, NR1H3, ACP2, MADD, MYBPC3, SPI1, MIR4487, PTPMT1, KBTBD4, NDUFS3, KF459542.1, MIR3161, LRRC55, P2RX3, RTN4RL2, AP002893.1, SLC43A1, SMTNL1, UBE2L6, SERPING1, YPEL4,
ZFP91, ENSG00000255073, STX3, ENSG00000256196, SLC15A3, VPS37C, VWCE, TMEM216, CPSF7, SDHAF2, ENSG00000256591, SAXO4, LOC105369329, LRRC10B, MIR4488, AP003559.1, SYT7, DAGLA, MYRF, MYRF-AS1, FADS2, FADS1, FADS3, RAB3IL1, BEST1,
FTH1, ENSG00000279491, RPS2P37, ASRGL1, AP003306.2, AP003064.2, AHNAK, AP001363.1, AP001363.2, AP001458.1, ROM1, EML3, SNORA57, CSKMT, ENSG00000255432, C11orf98, GNG3, BSCL2, ZBTB3, TMEM179B, AP001160.3, NXF1, STX5, STX5-DT, WDR74,
RNU2-2, CHRM1, SLC22A8, PLAAT5, RTN3, ZFTA, RCOR2, NAA40, FLRT1, AP000721.2, MACROD1, FERMT3, TRPT1, NUDT22, DNAJC4, VEGFB, AP001453.1, FKBP2, LOC114841035, PPP1R14B, PPP1R14B-AS1, PLCB3, BAD, GPR137, KCNK4,
KCNK4-CATSPERZ, ESRRA, CCDC88B, LINC02723, LINC02724, SLC22A12, NRXN2, RASGRP2, PYGM, EHD1, ATG2A, PPP2R5B, GPHA2, ARL2, ARL2-SNX15, VPS51, CAPN1, CAPN1-AS1, CDC42EP2, LOC105369344, TIGD3, ENSG00000289231, FRMD8, NEAT1, ENSG00000278144,
ENSG00000289259, ENSG00000289883, ENSG00000279243, ENSG00000290061, MALAT1, AP000769.2, LTBP3, ZNRD2, ENSG00000260233, KCNK7, MAP3K11, MIR4690, SIPA1, RELA, RELA-DT, KAT5, RNASEH2C, AP5B1, OVOL1, OVOL1-AS1, SNX32, CFL1, MUS81, EFEMP2, FOSL1,
DRAP1, C11orf68, BANF1, EIF1AD, GAL3ST3, PACS1, AP006287.2, KLC2, LOC124902694, ENSG00000254855, ENSG00000254762, RAB1B, TMEM151A, AP001107.3, ENSG00000289560, CD248, RIN1, SLC29A2, PELI3, ZDHHC24, ACTN3, RBM4, SPTBN2, LRFN4, C11orf86,
SYT12, KDM2A, GRK2, SSH3, CLCF1, AP003419.3, PPP1CA, TBC1D10C, CARNS1, PTPRCAP, CORO1B, MIR6752, PITPNM1, CDK2AP2, ENSG00000289343, GSTP1, ENSG00000231793, NUDT8, TBX10, ACY3, UNC93B5, UNC93B1, ALDH3B1, MIR7113, TCIRG1,
MIR6753, AP002807.1, CHKA, ENSG00000255236, KMT5B, LRP5, PPP6R3, GAL, TESMIN, CPT1A, AP003071.3, ENSG00000260877, FGF4, ANO1, AP003555.2, FADD, PPFIA1, ENSG00000289074, CTTN, ENSG00000246889, SHANK2, MIR3664, DHCR7, DHCR7-DT, KRTAP5-8,
KRTAP5-10, AP000867.5, UNC93B6, ENSG00000284625, IL18BP, LAMTOR1, INPPL1, PHOX2A, PDE2A, PDE2A-AS1, ARAP1, STARD10, ATG16L2, ENSG00000285693, FCHSD2, P2RY2, LOC124902709, P2RY6, ARHGEF17, FAM168A, PLEKHB1, UCP2, AP003717.4, C2CD3, PPME1,
PGM2L1, AP001372.1, AP001085.1, KCNE3, ENSG00000255136, TPBGL, MIR326, ARRB1, GDPD5, SERPINH1, DGAT2, DGAT2-DT, UVRAG, AP000785.1, LRRC32-AS1, AP001189.3, LRRC32, AP003119.1, MYO7A, PAK1, AP003680.1, RSF1, AAMDC, GAB2, MIR5579,
TENM4, FAM181B, DLG2, LOC124902727, CREBZF, PICALM, EED, ENSG00000288809, PRSS23, FZD4, FZD4-DT, TMEM135, CTSC, LOC101929174, GRM5, NAALAD2, AP003718.1, LINC02746, ENSG00000290774, SLC36A4, DEUP1, MED17, ENSG00000245552, FAM76B, CEP57,
MIR1260B, YAP1, YAP1-DT, TMEM123, TMEM123-DT, PDGFD, GRIA4, MSANTD4, SLC35F2, RAB39A, CUL5, AP003307.1, POGLUT3, EXPH5, RNA5SP349, RDX, FDX1, ARHGAP20, ENSG00000255093, BTG4, MIR34C, MIR34B, HOATZ, LAYN, SIK2,
PPP2R1B, ALG9, DIXDC1, PIH1D2, NKAPD1, TIMM8B, SDHD, ENSG00000255292, LINC02762, NCAM1, ANKK1, DRD2, ZBTB16, ENSG00000252870, CADM1, ENSG00000256717, ENSG00000279771, ENSG00000246100, AP006216.3, APOC3, SIK3, PAFAH1B2, ENSG00000254678, SIDT2, PCSK7,
RNF214, BACE1, DSCAML1, AP000757.2, FXYD6-AS1, FXYD6, FXYD6-FXYD2, TMEM25, TTC36-AS1, PHLDB1, ENSG00000255239, DDX6, AP004609.3, AP004609.1, BCL9L, MIR4492, CENATAC, ENSG00000255121, HYOU1, HMBS, H2AX, DPAGT1, C2CD2L, ABCG4, NLRX1,
NHERF4, CBL, MCAM, C1QTNF5, USP2-AS1, USP2, ENSG00000289553, NECTIN1-AS1, NECTIN1, ENSG00000254854, AP001360.1, OAF, POU2F3, ARHGEF12, SC5D, MIR100HG, JHY, CLMP, LOC124900305, GRAMD1B, SCN3B, NRGN, ENSG00000255045, ESAM-AS1, MSANTD2,
MSANTD2-AS1, ENSG00000254943, SLC37A2, ENSG00000149557, LOC403312, STT3A, CHEK1, ENSG00000288907, DDX25, CDON, AP001893.3, ST3GAL4, GSEC, KIRREL3-AS3, KCNJ5, KCNJ5-AS1, ARHGAP32, BARX2, PRDM10, PRDM10-DT, APLP2, ZBTB44-DT, ZBTB44, ADAMTS8, ADAMTS15,
SNX19, ENSG00000237612, ENSG00000279711, MIR4697, LINC02730, AP000911.1, ACAD8, THYN1, GLB1L3, ENSG00000289399, GLB1L2, B3GAT1, B3GAT1-DT, SLC6A12-AS1, NINJ2, NINJ2-AS1, WNK1, RAD52, ERC1, AC004803.1, LRTM2, DCP1B, AC005342.1, FKBP4, ITFG2-AS1,
ITFG2, ENSG00000258325, NRIP2, TEX52, FOXM1, RHNO1, TULP3, TEAD4, AC125807.2, TSPAN9, TSPAN9-IT1, AC005912.2, ENSG00000291189, ENSG00000257048, PRMT8, THCAT155, CRACR2A, ENSG00000283138, DYRK4, GALNT8, GAU1, KCNA6, KCNA1, AC005906.2, AC006063.4,
KCNA5, ENSG00000256417, NTF3, CD9, PLEKHG6, SCNN1A, LTBR, TAPBPL, CD27-AS1, VAMP1, GAPDH, ENSG00000255966, CHD4, ENSG00000285238, LPAR5, PIANP, COPS7A, ENSG00000288814, MLF2, PTMS, GPR162, TPI1, LRRC23, ENSG00000111671, RPL13P5,
ATN1, PTPN6, MIR141, MIR200C, MIR200CHG, EMG1, PHB2, ENSG00000290146, LPCAT3, C1R, C1RL, C1RL-AS1, CLSTN3, AC018653.3, PEX5, SLC2A3, FOXJ2, ENSG00000284687, AC092746.1, M6PR, LINC00612, A2M-AS1, LINC02367, LOC105369728, ENSG00000291107,
GABARAPL1, KLRK1-AS1, ETV6, MANSC1, CDKN1B, AC008115.1, GPRC5A, AC022276.1, MGST1, PLEKHA5, ENSG00000256879, PYROXD1, LDHB, ENSG00000285854, KCNJ8, ETNK1, ETNK1-DT, SOX5, KRAS, AC087239.1, ENSG00000289928, BHLHE41, AC022509.3, SSPN, AC022509.4,
ITPR2, KLHL42, MANSC4, AC009511.2, PTHLH, TMTC1, IPO8, AC012673.1, CAPRIN2, LINC00941, AC010198.1, ENSG00000226472, ENSG00000290531, ENSG00000256984, ENSG00000291250, SINHCAF, FLJ13224, AMN1, AMN1-AS1, RESF1, ENSG00000255760, BICD1, BICD1-AS1, FGD4, KIF21A,
YAF2, PPHLN1, PRICKLE1, ADAMTS20, NELL2, DBX2, ENSG00000257319, PLEKHA8P1, ANO6, ENSG00000273015, SLC38A1, SLC38A2, SLC38A4-AS1, AMIGO2, PCED1B, AC008083.3, RPAP3, ENSG00000257433, RAPGEF3, SLC48A1, AC004466.1, HDAC7, ENSG00000257488, COL2A1, ENSG00000257985,
AC004801.5, SENP1, PFKM, CCDC184, ZNF641, AC090115.1, ADCY6, ADCY6-DT, CACNB3, WNT1, DDN, DDN-AS1, RHEBL1, PRPH, DNAJC22, AC020612.4, PRPF40B, FMNL3, NCKAP5L, BCDIN3D-AS1, AQP5, AQP5-AS1, LARP4, ATF1, SLC11A2,
POU6F1, DAZAP2, SMAGP, SLC4A8, GALNT6, SLC4A8-AS1, SCN8A, AC068987.2, TMDD1, AC068987.3, FIGNL2-DT, FIGNL2, ANKRD33, ACVRL1, ACVR1B, TAMALIN, NR4A1, NR4A1AS, ATG101, AC025259.1, KRT80, ENSG00000257137, LINC00592, KRT87P, AC055716.3,
KRT3, KRT8, KRT18, TNS2, TNS2-AS1, CSAD, ZNF740, RARG, LOC122455340, ESPL1, AAAS, SP1, PCBP2, MAP3K12, HOXC13, HOXC11, HOTAIR, HOXC10, ENSG00000251151, LINC02381, AC023794.5, SMUG1, NFE2, ENSG00000258086, AC079313.2,
ZNF385A, ITGA5, PPP1R1A, AC079310.1, ITGA7, BLOC1S1, ENSG00000258311, CD63, CD63-AS1, CDK2, PMEL, AC025162.1, ERBB3, AC034102.7, ESYT1, AC034102.6, MYL6B, MYL6, MYL6B-AS1, SMARCC2, PAN2, STAT2, BAZ2A, PTGES3, STAT6,
LRP1, LRP1-AS, MIR1228, NXPH4, R3HDM2, R3HDM2-DT, INHBE, DDIT3, LOC128125814, MBD6, KIF5A, ARHGEF25, B4GALNT1, AGAP2-AS1, CDK4, MARCHF9, CYP27B1, METTL1, EEF1AKMT3, ENSG00000257921, ENSG00000257953, CTDSP2, LINC03235, ATP23, SLC16A7,
AC080011.1, USP15, MIR6125, MIRLET7IHG, AC048341.2, RPL32P26, PPM1H, DPY19L2, SRGAP1, RASSF3, RASSF3-AS1, WIF1, LEMD3, LOC124902953, MSRB3, HMGA2, RPSAP52, HMGA2-AS1, LLPH, LLPH-DT, DYRK2, MDM2, CPSF6, AC020656.2, RAB3IP,
RAB3IP-DT, CNOT2, PRANCR, KCNMB4, LGR5, TRHDE, ENSG00000236333, LINC02882, ENSG00000257364, CAPS2, NAP1L1, ZDHHC17, CSRP2, AC124784.1, SYT1, PAWR, ENSG00000258048, PPP1R12A, PPP1R12A-AS1, LIN7A, PPFIA2, TMTC2, KITLG, ENSG00000252850, LOC105369885,
AC010201.3, ATP2B1, ATP2B1-AS1, EEA1, SOCS2, SOCS2-AS1, TMCC3, NR2C1, VEZT, FGD6, USP44, PGAM1P5, NTN4, AMDHD1, CCDC38, ELK3, CDK17, RN7SKP11, NEDD1, AC007656.2, AC008055.2, TMPO, TMPO-AS1, APAF1, IKBIP,
ANKS1B, ACTR6, ENSG00000257489, GOLGA2P5, CHPT1, AC010205.1, DRAM1, NUP37, PARPBP, C12orf42, NT5DC3, ENSG00000257327, HSP90B1, TTC41P, MIR3652, TDG, UQCC6, ENSG00000288744, HCFC2, GLT8D2, NFYB, EID3, CHST11, ALDH1L2, WASHC4,
APPL2, AC078874.1, C12orf75, NUAK1, TCP11L2, RFX4, TMEM263, TMEM263-DT, ABTB3, PWP1, ASCL4, WSCD2, CMKLR1, TMEM119, CORO1C, DAO, SVOP, ENSG00000279630, USP30, ALKBH2, UNG, FOXN4, FAM222A, TRPV4, MIR4497,
IFT81, TCTN1, HVCN1, VHRT, CUX2, SH2B3, ATXN2, ATXN2-AS, ALDH2, MAPKAPK5, MAPKAPK5-AS1, ENSG00000292259, ERP29, TMEM116, PTPN11, RPH3A, RPS15AP32, DTX1, RASAL1, CFAP73, MIR7106, DDX54, RITA1, LHX5, ENSG00000257935,
TBX3, ENSG00000257407, MIR4472-2, LINC00173, HRK, TESC, ENSG00000258285, NOS1, KSR2, WSB2, VSIG10, TAOK3, CCDC60, TMEM233, PRKAB1-AS1, CIT, TRIAP1, GATC, DYNLL1, SRSF9, COQ5, CABP1, CABP1-DT, HNF1A, HNF1A-AS1,
P2RX4, CAMKK2, RNF34, KDM2B, ENSG00000256742, MORN3, TMEM120B, RHOF, AC084018.2, SETD1B, LINC01089, PSMD9, ENSG00000256950, AC069503.4, CFAP251, LINC02985, MLXIP, LRRC43, B3GNT4, CLIP1, ABCB9, OGFOD2, ENSG00000256028, ARL6IP4, PITPNM2,
CDK2AP1, SBNO1, SBNO1-AS1, MIR8072, AC145423.2, RILPL1, ATP6V0A2, DNAH10, CCDC92, AC068790.6, ENSG00000178882, LOC105370047, ENSG00000279071, ENSG00000280354, ENSG00000279334, SCARB1, UBC, MIR5188, DHX37, BRI3BP, AACS, TMEM132B, LINC00939, LINC02826, AC068787.4,
GLT1D1, ENSG00000280196, TMEM132D, LINC02418, AC055717.2, FZD10, FZD10-AS1, ENSG00000279905, ENSG00000279650, STX2, RAN, ENSG00000280319, AC117500.3, AC117500.6, ENSG00000279153, MMP17, ENSG00000279283, EP400, NOC4L, DDX51, AC138466.1, LINC02361, GALNT9, ENSG00000255916, AC148477.10
